Cell type: Plasmacytoid dendritic cell(pDC), Brain, Hodgkin Lymphoma
Species: Mus musculus
Database: CellMarker 2.0
Cell Ontology: CL:0000784
Papers: DropletQC: improved identification of empty droplets and damaged cells in single-cell RNA-seq data. Genome biology 2021 (PMID 34857027)
Tissue: Brain
Condition: Hodgkin Lymphoma

Marker genes (2):
- CLEC4C: experiment (PMID 34857027)
- Nrp1 (neuropilin 1): experiment (PMID 34857027)
